Organism: Mus musculus
Source: Enrichr library TRRUST Transcription Factors 2019
Set type: curated targets of a transcription factor
Resource: https://www.grnpedia.org/trrust/

Genes (21):
Ifng, Acp5, Icos, Nfatc1, Il4, Il13, Tnf, Il21, Il12b, Egr3, Il31, Csf2, Ccna2, Bcl2a1a, Il2, Ccr9, Bace1, Il10, Il2ra, Cx3cr1, Il9

Gene list: NFATC2 mouse
